# positive regulation of epithelial to mesenchymal transition

Organism: Canis lupus familiaris
Source: Gene Ontology annotations
Aspect: biological process
Evidence codes: IEA electronic annotation; ISS sequence or structural similarity

Any process that increases the rate, frequency, or extent of epithelial to mesenchymal transition. Epithelial to mesenchymal transition is where an epithelial cell loses apical/basolateral polarity, severs intercellular adhesive junctions, degrades basement membrane components and becomes a migratory mesenchymal cell.

Genes annotated directly (2):
- PDPN (podoplanin): involved in, ISS
- TGFB1 (transforming growth factor beta 1): involved in, IEA; ISS

Genes annotated directly: involved in, IEA (27):
ALX1 AXIN2 BMP4 BMP7 COL1A1 CRB2 CTNNB1 DAB2 EZH2 FERMT2 IL1B IL6 KDM1A LEF1 LRG1 MTOR NOTCH1 RGCC SMAD4 SNAI1 TBX20 TCF7L2 TGFB2 TGFB3 TGFBR2
TWIST1 WWTR1

Further genes annotated to more specific terms (2):
- ACVR1 (activin A receptor type 1)
- ENG (endoglin)

Identifier: GO:0010718
Parent terms: is a regulation of epithelial to mesenchymal transition; is a positive regulation of cell differentiation; is a positive regulation of multicellular organismal process
Regulates: positively regulates epithelial to mesenchymal transition
Child terms with annotated genes: positive regulation of cardiac epithelial to mesenchymal transition (5)
